# abducens nucleus, left

Organism: Homo sapiens
Source: Harmonizome dataset Allen Brain Atlas Adult Human Brain Tissue Gene Expression Profiles
Set type: tissue
Association: gene-tissue associations by differential expression of gene across tissues
Measurement: gene expression by microarray

High expression (1593):
NTAN1, DNAJC21, TIMCC, MPHOSPH10, C1orf174, PROC, NDUFS1, ST8SIA1, NEFM, RANBP6, GHITM, RIMKLA, VMA22, CKMT2, OR2A20P, HSPE1, STN1, SOD2, MAPK6, ANXA5, SLC35A4, IDH3B, ZFYVE19, CCSER2, PGBD4,
DLD, SPP1, STK24, KCMF1, EIF5A2, TMEM184C, DPH3, LRRC52, UTRN, RTN4, RXRG, AHCYL2, GPNMB, RWDD1, MYL12A, SGPP2, NDUFV2, PIMREG, SPRING1, TMEM191C, RAMAC, EIF2AK4, ATP5F1D, INSIG2, USP8,
MND1, DLAT, FNDC10, SLC20A1, VDAC2, CD151, MAP7D2, SLC25A32, CFL2, ZDHHC15, UBAP1, AIM2, GART, ESRRB, UQCRBP1, LDHB, LANCL3, TYRP1, ELP3, DNAJC8, DCPH1, OPA1, ATP5MC3, PIAS2, KCTD9P6,
RRM2B, SNRNP25, ZMPSTE24, GLRX3, TNFRSF12A, TTK, GFM2, PRUNE2, PKM, NEFL, ESYT2, ACBD3, RFLNA, CCDC92, SNX14, ARFGEF1, ACSL6, CARD9, COX6B1, TIMM8B, CLIC2, LGI3, SPIRE2, STK38L, SOD1,
ASAP3, CAB39, NEFH, CYP24A1, TMEM70, NLRP1, ISOC1, DLX3, EXOC3, ATP5PO, SERPINA1, CPT1A, MBNL2, STAG3L4, NOX4, DPH3P1, TCIRG1, CLN6, PDGFD, PHLDA2, MICOS10, UQCRH, ADPRHL1, UCK2, ACADSB,
MYH10, MSANTD3, SNX27, TMEM191A, EMB, GBE1, UBE3C, SNTG2, CALCA, TM6SF1, MYO1A, CCDC160, TMEM176B, CCDC127, TMX4, GMCL1, PPP1R1C, KCTD9, ZBED1, ARV1, CIAO2B, TTC1, VPS26C, SLC25A19, HSPD1,
ZNF367, CLCN5, COX7B, NME2, HIC1, REXO2, RNF14, TIMM50, DENND1B, MCAM, ADSS2, SLC25A20, PCDH12, LGALS8, UQCRHL, AUH, OSBPL6, UQCRB, ACAN, SLC31A1, WBP4, CD59, TMEM176A, SDHAF2, EPB41L3,
CALCB, JAK1, FGF7, MTHFD2, IDH3G, KPNA5, NDEL1, CA5A, GRPEL1, CTSZ, MFF, TMEM120A, DNAJC27, MRPL45P2, LYLDT1, SLC25A46, CENPK, C6orf136, UQCRQ, MFN2, AHNAK2, SLC12A6, BMP5, TBC1D19, SIKE1,
MRPS9, GGPS1, CT45A1, DEXI, ISCA2, HMX1, IMMT, PACSIN2, AP3M1, TBC1D4, GMCL2, EPB41L1, IRX4, ATP5F1C, GLRA1, SLC3A2, VCPIP1, SLC7A14, NR0B1, STK39, PPIP5K2, NCOA7, LBH, PFDN1, LRRC49,
PSMD12, DDHD1, AURKA, LRP5L, ESRRG, LAPTM4B, TDH, NUTF2, TMEM141, LMAN1L, MRPL21, ROM1, MRPL47, PITPNA, CENPU, SLC25A51, NDUFV3, SLC7A1, ATG2B, RNF26, TAX1BP1, NKAPL, FGF7P6, SLX9, ERICH2,
ATP6V1G1, ACLY, SLC46A3, BRAP, MTMR6, GON7, HSPA12A, GOT2, HSPB6, NDUFB10, KRT18, SPINK8, PTH1R, LAMTOR1, LMO1, CNOT11, CERK, MTRF1L, MGST3, AVEN, TK2, XPOT, SCRN3, COX5B, SLC25A40,
CSDE1, MRPL34, SC5D, UBE2A, TMEM14B, FXR1, PRDX2, VAMP1, PCTP, NDUFB7, AFG3L2, FBXO42, MTLN, LIAS, ZNF271P, UBE4B, SPIDR, CHCHD3, PSMD5, ATPAF1, SLC38A1, LCP1, CRBN, TDRD10, BORCS6,
HMOX2, S100A10, AKTIP, BLOC1S2, RABEP1, TMEM204, APOL2, URB1-DT, ACBD5, SMOC2, DYNC1H1, RBX1, SEMA3C, MYBPC3, SUSD2, RHOBTB2, PLCD4, TXNL1, RNF128, LARP4, CHIC1, TRIM36, ITGA7, KLC1, CCDC126,
NME2P1, P2RY2, SOAT1, CPLX1, APOOL, NDUFAF3, GAS2, GIGYF2, NDUFA1, OTULIN, SNX10, MRPS21, ENG, ANXA2, TEN1, PRXL2B, FLII, VMP1, ARMH4, PPTC7, LONRF1, DNAJB6, KCNJ14, RALB, MYL12B,
USO1, COXFA4L2, OCIAD1, PARD6G, SNX16, RAB14, VWA8, FOXL1, PLPP1, MAP2K5, NDUFA2, TNS1, SLC17A5, C2CD2, MMEL1, STS, MSRB1, GLRX5, GPR149, ZNHIT6, PCGF1, MCEE, CERT1, IMPDH1, DMKN,
GPAT3, HLCS, FGD5, HTATIP2, SMC2, MRPS15, ACYP2, MRPL9, LGALS1, ECT2, CDK2AP1, CBX3, PSME3, TSPAN31, RASGEF1B, KIF3A, PLEKHM3, OGDHL, RERG, MPI, ANXA2P1, PDCD6IP, AMER1, PDZD8, RERGL,
RAB11A, COPS2, CACYBP, STBD1, ABHD10, EIF1AD, ENTREP3, RGS5, CNIH4, EMC10, KCTD7, ITSN1, OR13C4, HMGB3P6, ENTPD4, ARMCX6, COPS5, DYNLL2, CNNM2, SRD5A1, KRT18P55, ATP5IF1, PRKAA1, MRRF, NSUN4,
TNIP1, LZIC, SLC20A2, CPS1, PRPH, MTMR4, CHAC2, MRPL2, PIM3, NOTCH4, PROM1, LOC732272, CPSF3, TUSC2, ANKRD29, TUBA1C, PDCL, NRG1, PTPN20, LRR1, UQCC3, CHI3L1, DNAJC22, CCDC25, GAN,
LOC729164, CABP7, GRM8, SENP5, GSTT1, AKR1B1, PRPSAP1, NYAP2, PEDS1-UBE2V1, LNPK, TMEM245, FUNDC1, RAB5A, KBTBD2, ESYT1, NDUFAB1, FHL5, MRPL22, COTL1, UBE2D3, IARS2, CYTOR, PHF23, UBTD1, GRSF1,
CTIF, SIX4, POMP, TM4SF18, PLA2G3, PEDS1, HCRTR2, TLR10, GARS1, ATP5ME, NPEPPS, TMPPE, SIAE, CRACD, CHAT, CEBPG, PTCD2, SERPINB9, TBC1D9B, CHODL, MXRA5, KLHL7, EPCIP, NSMCE3, ALKAL1,
SEC31A, ABCF3, PSMC2, MRPL15, CLEC2L, OSBPL9, EPS8L1, VWF, SNX12, WDFY3-AS2, TIGAR, GLYATL1, HSPB7, ACTR10, TESMIN, RET, ADCY9, PAFAH1B2, SEC23A, ADGRL4, PLS1, PLCL1, PDP2, TSLIG1, MAP9,
EEF1E1, C15orf62, HIGD1B, HSPA9, RBM11, ALG9, FMO3, GYG1, ITGB1, PCYT1A, CEP135, SLC10A4, NPR3, STRADA, CFAP184, MARCHF2, NIPA1, PIGW, TNFSF4, KIF21A, ASPN, CAPRIN2, RHOQP3, UQCR11, DYSF,
SLC38A2, NDUFA3, PDHX, ASAH2, SH3BGRL2, ONECUT1, MRPL50, TMEM230, UGT3A1, YTHDF3, UBE2D4, CCDC184, PSG7, FAM194C, RAB3D, PPP1R3D, EMC3, SOAT2, ABHD12, TRIM16L, IRX6, TM4SF1, TRIP10, HMMR, SRPRB,
DESI1, ETS1, CAST, FITM2, PI4K2A, TDRD1, SPTAN1, CSE1L, LMO2, TM2D1, RASSF8, ACOX2, MRPS12, SRPRA, SACM1L, FOXF2, CCNB1, ATAD1, MYBL1, DNAI1, SLC25A10, SLC38A3, CISD1, CLEC14A, OR2A9P,
BCL2L13, C4orf33, NOL3, AIFM1, BLOC1S6, ZNF366, FANCI, SLC5A6, MAP1LC3B, SLC25A3, CEP20, MTX3, UTS2B, LRPPRC, CISD2, PLS3, DFFA, MINDY3, SLC16A4, DYNLT3, CHMP7, HLA-DOB, ACOT13, HYPK, RNF5P1,
ANAPC13, SSUH2, HSPA4L, UBFD1, ATR, ELOVL7, QPRT, SLC47A1, RHEB, MAP1B, STK40, UHMK1, MYG1, ZNF165, CLTRN, CHCHD2, DXO, AP1G1, EMILIN2, CT45A6, KCNJ16, PRSS12, PAX8, SEPHS2, THUMPD3,
SLC27A6, GPX1, ESRRA, MPP1, FAM168A, ACVR1, WWP1, PYROXD1, SLC25A33, ATP5F1A, RNF175, IGF2R, CAV2, ATP1A3, MKLN1, AK1, MYLK2, MPC1, TNPO1, GDPD4, FLT1, SLC35F2, BBS9, RETSAT, SLC7A8,
PPIC, WWC2-AS2, ILRUN, CALM2, SNAPIN, SENP8, DMBT1, RABEP2, SEMA7A, ACSL5, VAPB, PARP1, ELOVL5, HSPB8, WDR12, VEGFA, HCCAT5, TMPRSS11E, F8, ST6GALNAC1, HDHD2, SLC25A12, CRIPTO3, DYNLT5, ILK,
ARHGEF16, SLC25A28, OR2M1P, FAM135B, NOX5, SPSB1, TADA2B, GPR85, ATP1A2, CAVIN3, DCXR, MUSTN1, GEM, WASHC4, CCDC102A, TTC39A, EIF4G2, IFT54, TUBA1B, ADAMTSL2, RWDD2B, ATP5MF, B3GAT1-DT, TTBK2, AMACR,
DCTN5, PSME4, WNT11, FBXO28, TIE1, COPA, MPC2, BOLA3, MEAK7, ALDH1B1, CD320, PLEKHG1, FDX1, SUOX, ARPC5L, ATXN2, GAS6, SERAC1, TEX261, HMGB3P22, CPEB1, RIT1, MXRA7, LINC00515, RUNX2,
ARL8B, SLC6A12, RNF144B, FHOD3, SUCLA2, WDR41, HMBOX1, ARHGAP42, ENTPD3, PKP3, HTRA1, HSPE1P7, HARS1, RBMS3, C12orf60, PCYT1B, OAZ3, DNTTIP2, LIMS3, SLC2A1, ABCD3, ABHD3, SRP14, ANKMY2, SCN4B,
MRPL41, CFHR3, GOT1, NSG1, PRELP, NAP1L4, ATP5PD, PCDH9, CRIP1, PLEKHA8P1, PPARGC1A, MTRES1, RNF19A, THEM4, ALG3, SERPINB8, PADI6, ROBO4, ARL2BP, CDCA8, S100A6, AGTPBP1, TAOK1, STX12, CHCHD7,
GLRB, SLC38A5, TBC1D15, GDAP2, GTF2B, MFSD2A, ETFA, ATP8A2, CDC50A, CLDN5, INHBB, SV2C, KANK3, F2RL2, GLRX2, MT2A, TOX4, ZDHHC3, AQP6, P2RY14, HIBADH, FUCA1, LINC00652, HMGB3P1, MIR1-1HG,
ZDHHC1, AP1AR, CPD, BCLAF3, BCAT1, KPNA1, COPS3, PSMB4, POLR3G, ME2, CYYR1, COX6C, GNRHR, SOCS4, MROH5, ATP6V1B2, STX4, DHRS7, FKBP2, COX7A2L, RASSF9, LDHD, RELT, TRNP1, NRIP3,
LOC100268168, DMXL1, SYT11, F10, KCNC4, ALDH3A2, FSD1L, TAB3, YIPF6, COX5A, RNF113A, ITIH5, C6orf62, PHLDA3, EMCN, NDUFB9, YWHAG, TPGS2, CYB5R1, RHOQ, SLC16A1, GIMAP7, EYA1, DNAJB4, HMGB3,
GCAT, DPY30, C8orf34, LRMDA, TTC39B, ZNHIT1, GALR2, ITGA6, TMEM267, PODN, SNHG14, NDUFB6, MC5R, IFNAR2, ABRAXAS1, TUBB1, LAMC3, ADGRF5P2, CHMP4B, MRPL37, WDR55, SLITRK2, VDAC1P1, ACADM, TMEM45B,
LY6K, SH3BGRL, RFX5, VSIG1, PCMT1, ZSCAN5A, IL6, CDS1, FNDC4, HRC, GAPDH, CIDEA, ANO5, WFS1, DNAJC16, SMARCAL1, NCOA4, VPS4B, USP14, MAP1LC3BP1, PGM3, ARK2N, TMEM167B, CLTC, LIPI,
TOM1L2, SLC19A3, ARL1, ELOVL4, ADGRF5, TKT, PLA2G7, PSD2, MARK1, VPS35, ARL4C, PYCR2, MRPL55, EDN3, EID2, LRP5, SCPEP1, TMEM69, ENDOD1, CDHR1, BANF1, VEPH1, NAT1, GGT5, CROT,
XKRX, SNCG, INHBA, PLA2G12A, MSH2, SHE, VPS4A, TCN2, MED20, ASNS, CMC2, SMIM14, KIF25, SEMA3G, TPD52L1, AKIRIN1, TLN1, CD55, ANO6, USP35, RAB3GAP2, TPP1, MTERF3, SLC6A15, SEC22B,
NOP16, GALT, CCDC152, NSUN3, VAT1L, IQGAP2, CA5B, ITPRID1, MIEN1, LSS, GNG12, ABCG5, DDX3X, OLFML2A, SCAND1, CETP, SYT2, LOC391722, OSTC, SAMD4A, MAP3K7, LTN1, LOC283701, SNX24, RGPD8,
MMUT, ABCC9, HSD17B12, ERG, DPEP2, TTC4, FKBP9, BAALC-AS2, VASP, CDA, SRARP, MARVELD2, CLGN, ABCB7, CIAO1, ACOT11, ISCU, OLFM2, PXDNL, HCAR1, OR4N3P, HOXA7, TRADD, OR4N2, AMFR,
TEX2, GDF6, ACYP1, UBL3, NAPG, JMJD1C-AS1, CAMKMT, CRAT, SYNJ2BP, MAGEB1, PEX3, VPS11, DEGS1, PLA2G5, KCNA1, BORCS8, ARLN, MRPL13, MAST2, KCNE5, TRPV2, PPM1E, LRRC8A, SLC6A13, SH3PXD2A,
CASP10, OPTN, PTDSS1, NCOR2, CIAPIN1, CARD19, KBTBD3, SGMS2, KIFC3, LRRC38, DHCR24, CLEC2B, ABCG2, DLEU1, ECEL1, HAPLN4, TCFL5, UBE2G1, ANGEL1, ACAT2, IRAK4, CABLES2, DNAJC19, TACO1, CYP3A7,
PIK3C3, CARD6, PDHA1, MIMS1, FAM199X, BLOC1S5, KLHL11, PAX8-AS1, ITIH6, CATSPER3, PNPT1, TRMT10A, FOXC1, FN1, ASB5, GNG11, PSMD13, LOC389831, MTMR2, HADHA, DHRS7B, LONP1, MRPL23, RPS27L, DLC1,
FBXO43, MT1G, NKX3-1, C17orf75, SLC30A5, EIF2AK3, EPN3, GSTK1, FBXO30, NOP14, SCP2, PAQR9, FAM120B, TAF12, EBAG9, PLEKHG2, CHRNA2, RLN2, LOC100272217, NET1, CWC15, TMEM11, SLC61A1, LOC727803, FOXN1,
CCDC89, TRIM58, CYP51A1, LINC00339, USP6NL, SLC7A5, AKAP6, AQP11, CEP170, BLVRA, PLA2G1B, NOSTRIN, DEPTOR, ZNF664, GATAD2A, CENPQ, MX1, FGL1, COBLL1, ATP2A1, ITPR3, ACAA1, MGST2, PSEN2, CDC45,
C6orf132, RAD18, IFNGR1, LITATS1, PIK3R4, SLC1A7, TES, WARS1, RCC1, AR, CBX2, ACVRL1, ARL5B, MOB2, ACR, HSP90AA1, CMYA5, C19orf53, POPDC3, CIROZ, NEAT1, TCTA, NDUFA12, HSPB1, GCLM,
APLP2, HIF1AN, LPP, ARL8A, IDH3A, CFH, MCM3, KCTD21, TMEM117, TOMM34, RFX2, DTD2, PNPO, CCDC150, GGACT, FMOD, EIF3B, FABP3, SFXN1, APIP, DNAAF2, CYCS, SERPINA6, SYT3, FBXO7,
STMN2, YIPF5, SLC5A4, COPG1, SYT15, EFCAB14, KCNJ5-AS1, MTFP1, GOLGA2, HYAL3, WDR77, SPNS3, PDXDC1, TBX2, EXOC6B, LOC284412, OTP, CS, ABCB1, ATP10A, ICAM1, STX18, KIR3DL1, LOC440934, ADIPOR1,
ATP4B, MYCT1, OOEP, TMEM14C, EPAS1, NEDD4, ZAR1, KPNA4, STYXL1, MRGBP, PYGM, LINC02381, BACE2, RABL3, MIPEP, PDCL3, PLCB3, GLO1, CRYBB1, SLC4A3, MFAP3L, ETFDH, LINC00472, CAPN2, DCUN1D5,
BLTP3B, RNF13, RPP30, FAM215A, MRPL36, PGGHG, ACTC1, TEX46, CHKA, OGFOD1, LACTB2, C9orf152, ATP5F1E, GNPTG, UTS2, KMT5A, NIPSNAP3A, AGPAT5, NSMCE2, UCHL1, MT1X, RELA, CFAP61, COL1A2, LYRM1,
PLEKHA4, SWAP70, ARHGAP24, DSTN, RPP25, CAV1, MRPL27, MT1H, HOXB2, KANK4, IFNAR1, CC2D1B, GIMAP8, JKAMP, UQCRC1, HSP90AB1, PLD1, CD109, SH3PXD2B, VPS33A, RTF2, NME8, LCA5, IL32, EDNRA,
FLJ23867, CCDC9B, COMTD1, JPT2, NUDT21, FNTB, ICAM2, POC5, SLC25A6, SSC4D, GTPBP10, SMIM10, EPM2A, ANKRD22, SMAD6, LPGAT1, NEBL, NOB1, BRMS1, GLIS3, CCNK, KCNK15, CHCHD10, BBS2, PSMA3,
GPR4, CD164, SH2D4A, CSAG1, HOXA3, FOXI1, PODXL, HMSD, PFDN2, GIMAP1, GPBP1L1, BEND6, WWC2, PRX, SEC61A2, DHCR7, SIRPD, ARSF, FXN, CORO1B, TUBB3, NDUFAF2, HADHB, ONECUT3, MRPL52,
KCNJ10, PRKAR2A, GRB14, C5orf15, KRT18P65, PDK3, BUD23, SLC25A51P1, A2M, ANXA6, FABP6, RND3, EIF5, CYB5R3, SMIM29, TSC22D2, OR2T33, EML2, NAGK, AKAP10, HSD17B4, CCL18, MICOS13, INA, WHRN,
SCGB3A1, HOXD3, CCDC28A, PDCL3P4, SCML1, HAUS6, FHDC1, TAF13, RAB11FIP5, SLC7A10, LPO, ONECUT2, PRDX5, PPP1R36, DGLUCY, MANF, SOX13, MIR3667HG, PEX5L, TMEM41B, MCAT, SLC16A5, ATP1B1, PLPP6, ENPP1,
MDM2, FIGNL1, DNAJC18, FGF1, MPDU1, UBE2J1, PLA2G4E, RNASEL, SLC16A6, EPB42, FN3K, KCNQ1DN, AOC1, ZZEF1, RAB39A, GNS, TMEM50B, DYNC1LI1, LGI2, DMAC1, TIMM23, CLEC3B, SEC24C, MVK, GPX8,
GARIN5A, ZC3H15, CCDC169, ARHGEF35, FRZB, GFER, OASL, HOXA2, LOC100049716, BAG1, LINC00479, TRIM16, SIM2, ATP13A2, CETN4P, CCNDBP1, ARHGAP12, SLC4A2, PCYT2, FOCAD, IPO11, METTL22, MMS22L, ARMC1, DDX43,
NOTCH3, SLC39A8, PREX2, UQCC5, STK3, RAI14, CDC42BPA, NID1, SYNM, GUCD1, MBOAT1, UCN3, MSN, STAMBP, COPB2, CYP17A1, LIPE, CHEK1, KIF16B, PPA1, TOMM22, NDUFA10, LOC100130746, FCHSD1, EEF1B2,
LSR, ERRFI1, KDR, MAP4, MFSD11, NDUFS5, TSPAN8, FLI1, TMEM143, PIF1, INSIG1, CEP104, VEGFC, PFKM, SNX1, MEIS3P1, HSPA4, GTF3C3, RALA, SMAD5-AS1, OSTF1, EMC2, LMBR1, STC2, OSBP,
PAQR8, IL3RA, TRAPPC3L, RIOK1, CFI, AURKAIP1, RND2, HOXA4, ABITRAM, IGFBP6, PSMC5, KIZ, PRKX, DCTN4, NDUFB3, C10orf88, GSTO1, SLC4A8, SH3BGRL3, EXOC2, MYOF, TIMCCP1, SGMS1, FAIM2, CCRL2,
GUCY1A2, ACER3, ATPSCKMT, ATP1B2, VSIG10, TPP2, ALG14, LIMS2, LRRC3, VDAC1, MT1L, SGO2, UBA3, PIGY, NDUFS6, RHNO1, MGAT5, TRPT1, ATP6AP2, HOXB3, RALGAPB, TSLIG3A, VAV2, PARS2, SULT4A1,
DCUN1D2, NFASC, ALCAM, MATN3, MARCHF11, SANBR, LINC02914, BAG3, WARS2, BCO2, DACH1, PMAIP1, MIR22HG, MITF, COQ10B, KCNN4, ANKRD34B, ANXA2R, MRPS22, NLRP9, STX17, UGT2B28, REEP5, AP4E1, ISCA1,
ROMO1, SLC9A7, YIPF1, PTPN21, UBE2F, PPIL3, ME1, PRKACA, POLD4, SPCS1, FGR, ZBTB1, SYAP1, POLR2M, TM9SF3, ZNF385A, FRAT1, CEP63

Low expression (41):
- LOC728739 (programmed cell death 2 pseudogene)
- HMGN3 (high mobility group nucleosomal binding domain 3)
- TTC19 (tetratricopeptide repeat domain 19)
- STAG3L1 (STAG3 cohesin complex component like 1 (pseudogene))
- SUMO2 (small ubiquitin like modifier 2)
- C6orf118 (chromosome 6 open reading frame 118)
- RPS23 (ribosomal protein S23)
- ZC3H6 (zinc finger CCCH-type containing 6)
- ORC6 (origin recognition complex subunit 6)
- RXYLT1 (ribitol xylosyltransferase 1)
- HPCAL4 (hippocalcin like 4)
- LOC100128164
- GPALPP1 (GPALPP motifs containing 1)
- GGT6 (gamma-glutamyltransferase 6)
- HMGN1 (high mobility group nucleosome binding domain 1)
- NYX (nyctalopin)
- SYNPR (synaptoporin)
- GPM6A (glycoprotein M6A)
- LOC100287825 (golgin A8 family member A pseudogene)
- KIT (KIT proto-oncogene, receptor tyrosine kinase)
- LUC7L3 (LUC7 like 3 pre-mRNA splicing factor)
- ZNF789 (zinc finger protein 789)
- PCDHB7 (protocadherin beta 7)
- NLGN1 (neuroligin 1)
- RSRC2 (arginine and serine rich coiled-coil 2)
- LCE2C (late cornified envelope 2C)
- LOC100288788
- H2AC4 (H2A clustered histone 4)
- HDAC10 (histone deacetylase 10)
- ZIM2 (zinc finger imprinted 2)
- LCE2D (late cornified envelope 2D)
- CREB3L1 (cAMP responsive element binding protein 3 like 1)
- THUMPD1 (THUMP domain 1 NAT10 acetyltransferase adaptor)
- TMEM105 (TMEM105 long non-coding RNA)
- FNDC3A (fibronectin type III domain containing 3A)
- ILDR1 (immunoglobulin like domain containing receptor 1)
- RSL1D1 (ribosomal L1 domain containing 1)
- TMEM234 (transmembrane protein 234)
- BAHCC1 (BAH domain and coiled-coil containing 1)
- PA2G4 (proliferation-associated 2G4)
- EXOSC10 (exosome component 10)
